Organism: Homo sapiens
Source: miEAA, GO Annotations indirect mature

microRNAs (502):
hsa-miR-765, hsa-miR-1193, hsa-miR-4276, hsa-miR-4701-3p, hsa-miR-6081, hsa-miR-146a-3p, hsa-miR-4458, hsa-miR-520d-5p, hsa-miR-302e, hsa-miR-6124, hsa-miR-132-3p, hsa-miR-494-3p, hsa-miR-224-3p, hsa-miR-520b-3p, hsa-miR-1293, hsa-miR-1255a, hsa-miR-106a-5p, hsa-miR-6736-5p, hsa-miR-8064, hsa-miR-548x-5p, hsa-miR-377-5p, hsa-miR-139-3p, hsa-miR-650, hsa-miR-6807-5p, hsa-miR-4295,
hsa-miR-490-3p, hsa-miR-1-3p, hsa-miR-216a-5p, hsa-miR-3922-5p, hsa-miR-708-5p, hsa-miR-4698, hsa-miR-5194, hsa-miR-421, hsa-miR-3621, hsa-miR-4465, hsa-miR-4283, hsa-miR-21-5p, hsa-miR-1273h-5p, hsa-miR-3689b-3p, hsa-miR-10a-3p, hsa-miR-548f-5p, hsa-miR-4764-5p, hsa-miR-1233-3p, hsa-miR-4796-3p, hsa-miR-4524a-5p, hsa-miR-373-3p, hsa-miR-615-3p, hsa-miR-212-3p, hsa-miR-20b-5p, hsa-miR-4685-5p,
hsa-miR-1266-5p, hsa-miR-613, hsa-miR-6745, hsa-miR-103b, hsa-miR-6792-5p, hsa-miR-6766-5p, hsa-miR-6769b-5p, hsa-miR-3196, hsa-miR-6865-3p, hsa-miR-2116-3p, hsa-miR-8068, hsa-miR-483-3p, hsa-miR-92a-3p, hsa-miR-484, hsa-miR-323a-5p, hsa-miR-26a-5p, hsa-miR-6507-3p, hsa-miR-3689c, hsa-miR-124-3p, hsa-miR-3614-5p, hsa-miR-4699-5p, hsa-miR-4719, hsa-miR-330-5p, hsa-miR-548c-3p, hsa-miR-1226-3p,
hsa-miR-1290, hsa-miR-5688, hsa-miR-6858-5p, hsa-miR-3611, hsa-miR-6894-5p, hsa-miR-6753-3p, hsa-miR-17-5p, hsa-miR-488-5p, hsa-miR-3908, hsa-miR-30a-5p, hsa-miR-1278, hsa-miR-532-3p, hsa-miR-4786-3p, hsa-miR-7852-3p, hsa-miR-154-5p, hsa-miR-6846-5p, hsa-miR-4800-5p, hsa-miR-6823-5p, hsa-miR-320b, hsa-miR-302a-3p, hsa-miR-6840-3p, hsa-miR-6849-5p, hsa-miR-4760-3p, hsa-miR-7154-3p, hsa-miR-4257,
hsa-miR-6838-5p, hsa-miR-564, hsa-miR-3688-3p, hsa-miR-181b-5p, hsa-miR-1279, hsa-miR-4689, hsa-miR-6750-3p, hsa-miR-5087, hsa-miR-642a-5p, hsa-miR-4649-5p, hsa-miR-4677-3p, hsa-miR-505-5p, hsa-miR-524-5p, hsa-miR-4753-5p, hsa-miR-4671-3p, hsa-miR-519d-3p, hsa-miR-1302, hsa-miR-4522, hsa-miR-4687-5p, hsa-miR-142-5p, hsa-miR-3664-5p, hsa-miR-3150b-3p, hsa-miR-7973, hsa-miR-133b, hsa-miR-30a-3p,
hsa-miR-3180-3p, hsa-miR-4687-3p, hsa-miR-6779-3p, hsa-miR-1910-3p, hsa-miR-4728-5p, hsa-miR-3127-5p, hsa-miR-3123, hsa-miR-3126-5p, hsa-miR-6875-5p, hsa-miR-4252, hsa-miR-1252-3p, hsa-miR-6514-5p, hsa-miR-192-5p, hsa-miR-103a-3p, hsa-miR-146a-5p, hsa-miR-130b-3p, hsa-miR-455-3p, hsa-miR-4643, hsa-miR-6826-5p, hsa-miR-98-5p, hsa-miR-766-3p, hsa-miR-4766-5p, hsa-miR-30c-5p, hsa-miR-6802-3p, hsa-miR-214-5p,
hsa-miR-130a-3p, hsa-miR-8071, hsa-miR-744-5p, hsa-miR-6731-5p, hsa-miR-302d-3p, hsa-miR-3681-5p, hsa-miR-1276, hsa-miR-4483, hsa-miR-548e-5p, hsa-miR-1914-3p, hsa-miR-6738-5p, hsa-miR-4293, hsa-miR-10a-5p, hsa-miR-6811-3p, hsa-miR-302c-5p, hsa-miR-4486, hsa-miR-3605-5p, hsa-miR-7-5p, hsa-miR-34b-3p, hsa-miR-150-5p, hsa-miR-4721, hsa-miR-3921, hsa-miR-30b-5p, hsa-miR-1262, hsa-miR-6504-5p,
hsa-miR-2861, hsa-miR-142-3p, hsa-miR-4298, hsa-miR-3609, hsa-miR-3666, hsa-miR-4504, hsa-miR-20a-5p, hsa-miR-3143, hsa-miR-520f-3p, hsa-miR-4330, hsa-miR-5579-5p, hsa-miR-4697-5p, hsa-miR-3909, hsa-miR-548x-3p, hsa-miR-302b-3p, hsa-miR-646, hsa-miR-1297, hsa-miR-6776-5p, hsa-miR-370-5p, hsa-miR-6816-5p, hsa-miR-7151-5p, hsa-miR-4784, hsa-miR-541-5p, hsa-miR-6825-5p, hsa-miR-329-3p,
hsa-miR-6512-3p, hsa-miR-193a-3p, hsa-miR-1226-5p, hsa-miR-15a-5p, hsa-miR-520c-3p, hsa-miR-631, hsa-miR-6847-3p, hsa-miR-3689a-3p, hsa-miR-202-3p, hsa-miR-651-5p, hsa-miR-4779, hsa-miR-8063, hsa-miR-6848-5p, hsa-miR-548ae-3p, hsa-miR-4433b-5p, hsa-miR-6814-5p, hsa-miR-550b-2-5p, hsa-miR-548aj-3p, hsa-miR-1914-5p, hsa-let-7i-5p, hsa-miR-302c-3p, hsa-miR-6879-3p, hsa-miR-6734-3p, hsa-miR-551b-5p, hsa-miR-6510-5p,
hsa-miR-301b-3p, hsa-miR-6798-5p, hsa-miR-4272, hsa-miR-149-3p, hsa-miR-575, hsa-miR-520e-3p, hsa-miR-636, hsa-miR-4267, hsa-miR-4676-5p, hsa-miR-7107-3p, hsa-miR-3918, hsa-miR-301b-5p, hsa-miR-320e, hsa-miR-5590-3p, hsa-miR-514a-5p, hsa-miR-608, hsa-miR-375-3p, hsa-miR-3612, hsa-miR-4699-3p, hsa-miR-1468-3p, hsa-miR-6783-5p, hsa-miR-6720-5p, hsa-miR-198, hsa-miR-520d-3p, hsa-miR-423-5p,
hsa-miR-6782-5p, hsa-miR-4429, hsa-miR-4443, hsa-miR-935, hsa-miR-4761-3p, hsa-miR-181d-5p, hsa-miR-3148, hsa-miR-6499-3p, hsa-miR-6514-3p, hsa-miR-6779-5p, hsa-miR-28-5p, hsa-miR-424-5p, hsa-miR-4789-3p, hsa-let-7b-5p, hsa-miR-206, hsa-miR-16-5p, hsa-miR-124-5p, hsa-miR-10b-5p, hsa-miR-195-5p, hsa-miR-5189-5p, hsa-miR-6860, hsa-miR-4433a-5p, hsa-miR-7974, hsa-miR-30d-5p, hsa-miR-6834-5p,
hsa-miR-146b-5p, hsa-miR-4446-5p, hsa-miR-5697, hsa-miR-221-3p, hsa-miR-15b-5p, hsa-miR-3616-3p, hsa-miR-6515-5p, hsa-miR-4713-5p, hsa-miR-3928-3p, hsa-miR-7851-3p, hsa-miR-1470, hsa-miR-18a-3p, hsa-miR-1255b-5p, hsa-miR-6852-5p, hsa-miR-548aj-5p, hsa-miR-6872-3p, hsa-miR-6849-3p, hsa-miR-520a-3p, hsa-miR-196a-5p, hsa-miR-1303, hsa-miR-1827, hsa-miR-3620-3p, hsa-miR-33b-5p, hsa-miR-323a-3p, hsa-miR-2467-3p,
hsa-miR-7150, hsa-miR-5581-3p, hsa-miR-29a-3p, hsa-miR-181c-5p, hsa-miR-7843-3p, hsa-let-7c-5p, hsa-miR-548aq-3p, hsa-miR-5190, hsa-miR-193b-3p, hsa-miR-4635, hsa-miR-505-3p, hsa-miR-6843-3p, hsa-miR-6073, hsa-miR-5588-3p, hsa-miR-1228-3p, hsa-miR-454-3p, hsa-miR-4755-5p, hsa-miR-6756-5p, hsa-miR-4306, hsa-miR-1227-3p, hsa-miR-18a-5p, hsa-miR-593-3p, hsa-miR-362-3p, hsa-miR-766-5p, hsa-miR-4651,
hsa-miR-600, hsa-miR-4708-3p, hsa-miR-5583-5p, hsa-miR-4709-3p, hsa-miR-6801-5p, hsa-miR-4653-3p, hsa-miR-4500, hsa-miR-3180, hsa-miR-3175, hsa-miR-4734, hsa-miR-6516-5p, hsa-miR-4518, hsa-miR-1294, hsa-miR-122b-5p, hsa-miR-3139, hsa-miR-24-3p, hsa-miR-451b, hsa-miR-324-5p, hsa-let-7e-5p, hsa-miR-3192-5p, hsa-miR-8485, hsa-miR-371a-3p, hsa-miR-301a-3p, hsa-miR-6086, hsa-miR-8085,
hsa-miR-495-3p, hsa-miR-335-5p, hsa-miR-129-5p, hsa-miR-6501-3p, hsa-miR-19b-3p, hsa-miR-4743-5p, hsa-miR-6805-5p, hsa-miR-146b-3p, hsa-miR-433-3p, hsa-miR-4653-5p, hsa-miR-4524b-5p, hsa-miR-5589-5p, hsa-miR-29b-2-5p, hsa-miR-659-3p, hsa-miR-4286, hsa-miR-6883-5p, hsa-miR-6500-3p, hsa-miR-301a-5p, hsa-miR-376b-3p, hsa-miR-4644, hsa-miR-6852-3p, hsa-miR-210-3p, hsa-miR-4714-5p, hsa-let-7a-5p, hsa-miR-6835-5p,
hsa-miR-4274, hsa-miR-4709-5p, hsa-miR-3978, hsa-miR-3668, hsa-miR-7151-3p, hsa-miR-30e-5p, hsa-miR-4648, hsa-miR-125b-2-3p, hsa-miR-19a-3p, hsa-miR-3974, hsa-miR-1248, hsa-miR-6895-3p, hsa-miR-6808-3p, hsa-miR-3940-3p, hsa-miR-892b, hsa-miR-492, hsa-miR-6729-5p, hsa-miR-149-5p, hsa-miR-4802-3p, hsa-miR-4726-5p, hsa-miR-423-3p, hsa-miR-6511a-5p, hsa-let-7d-5p, hsa-miR-612, hsa-miR-6799-5p,
hsa-miR-2681-5p, hsa-miR-106b-5p, hsa-miR-326, hsa-miR-548am-3p, hsa-miR-100-5p, hsa-miR-466, hsa-miR-4793-3p, hsa-miR-376a-3p, hsa-miR-1249-5p, hsa-miR-6741-5p, hsa-miR-9-5p, hsa-miR-378g, hsa-miR-320a-3p, hsa-miR-1264, hsa-miR-548aw, hsa-miR-1285-3p, hsa-miR-96-5p, hsa-miR-382-3p, hsa-miR-1207-3p, hsa-miR-363-5p, hsa-miR-6797-5p, hsa-miR-6818-3p, hsa-miR-4667-3p, hsa-miR-4640-3p, hsa-miR-3691-3p,
hsa-miR-4640-5p, hsa-miR-637, hsa-miR-181a-5p, hsa-miR-383-3p, hsa-miR-6861-3p, hsa-miR-4733-3p, hsa-miR-197-3p, hsa-miR-3184-5p, hsa-miR-4323, hsa-miR-548ah-3p, hsa-miR-199a-5p, hsa-miR-6848-3p, hsa-miR-7977, hsa-miR-7703, hsa-miR-4679, hsa-miR-767-3p, hsa-miR-26b-5p, hsa-miR-7159-5p, hsa-miR-4535, hsa-miR-4710, hsa-miR-7153-5p, hsa-miR-320d, hsa-miR-4284, hsa-miR-3691-5p, hsa-miR-7106-5p,
hsa-miR-30b-3p, hsa-miR-6883-3p, hsa-miR-6749-3p, hsa-miR-508-5p, hsa-miR-659-5p, hsa-miR-5583-3p, hsa-miR-320c, hsa-miR-5006-3p, hsa-miR-3129-3p, hsa-let-7g-5p, hsa-miR-3692-3p, hsa-miR-5739, hsa-miR-3667-3p, hsa-miR-6837-5p, hsa-miR-4717-3p, hsa-miR-586, hsa-miR-186-5p, hsa-miR-3529-3p, hsa-let-7f-5p, hsa-miR-6780a-5p, hsa-miR-526b-3p, hsa-miR-503-5p, hsa-miR-6895-5p, hsa-miR-93-5p, hsa-miR-6769a-5p,
hsa-miR-215-5p, hsa-miR-548ah-5p, hsa-miR-648, hsa-miR-4488, hsa-miR-4758-3p, hsa-miR-3187-5p, hsa-miR-548g-5p, hsa-miR-885-3p, hsa-miR-6785-5p, hsa-miR-372-3p, hsa-miR-155-5p, hsa-miR-34a-5p, hsa-miR-6842-5p, hsa-miR-497-5p, hsa-miR-595, hsa-miR-125b-5p, hsa-miR-216b-5p, hsa-miR-3064-5p, hsa-miR-3661, hsa-miR-133a-3p, hsa-miR-6780a-3p, hsa-miR-7160-3p, hsa-miR-548j-3p, hsa-miR-6734-5p, hsa-miR-1237-5p,
hsa-miR-185-5p, hsa-miR-6753-5p

microRNA set: phagophore assembly site (GO:0000407)
